Pro B Progenitor (id:519)
Homo sapiens, Enrichr library HuBMAP ASCT plus B augmented w RNAseq Coexpression

Set type: marker genes of a cell type
Resource: https://hubmapconsortium.github.io/ccf-asct-reporter/

Genes (93):
ADA, AHSP, ALAS2, ANTXRL, ANTXRLP1, AOX3P, BLK, BNIP3P41, CCDC42, CCR9, CD19, CD1C, CD1D, CD72, CD79A, CD79B, CEBPE, CLC, CMTM2, CTSG, DEFA1, DEFA3, DEFA4, DNTT, ERG,
FLI1, GATA1, GPR174, GRAP, HBD, HBM, HEMGN, HMGB3P12, HMHB1, IGHD, IGHM, IGHV1-24, IGHV1-69-2, IGHV2-70, IGHV3-29, IGHV3-32, IGHV3-33-2, IGHV3-38, IGHV3-42, IGHV3-57, IGHV4-34, IGHV4-59, IGHV5-78, IGHV7-81, IGHVII-31-1,
IGHVII-60-1, IGHVIII-38-1, IGHVIII-44, IGLC5, IGLC7, IGLL1, IGLV4-3, ITGA4, JCHAIN, KLF1, LCN6, LEF1, MME, MMP8, MPO, MS4A3, MYB, MYL4, MYO7B, MZB1, OR10R2, OR10R3P, P2RX1, PRSS57, PTCRA,
RAC2, RAG1, RAG2, RHAG, S100Z, SH2D4B, SMIM24, SPINK2, SPNS3, SPTA1, TCL1A, TCL1B, TTC24, UMODL1, VPREB1, VPREB3, XPNPEP2, ZAP70
